Organism: Gallus gallus
Source: Gene Ontology annotations
Aspect: biological process
Evidence codes: IEA electronic annotation

Genes annotated directly (1):
- PLK1 (polo like kinase 1): involved in, IEA

Further genes annotated to more specific terms (5):
EPB41 GNAI1 SAPCD2 NUMA1 EPB41L2

GO term: regulation of protein localization to cell cortex
Any process that modulates the frequency, rate or extent of protein localization to cell cortex.
Identifier: GO:1904776
Synonyms: regulation of protein localisation to cell cortex
Parent terms: is a regulation of protein localization to cell periphery
Regulates: regulates protein localization to cell cortex
Child terms with annotated genes: negative regulation of protein localization to cell cortex (1); positive regulation of protein localization to cell cortex (4)
